PLEKHO1 (Homo sapiens): relations recorded in MSigDB transcription factor motif sets

PLEKHO1 has its expression controlled by ZNF384.